GO term: cellular response to calcium ion
Species: Drosophila melanogaster
Database: Gene Ontology annotations
Description: Any process that results in a change in state or activity of a cell (in terms of movement, secretion, enzyme production, gene expression, etc.) as a result of a calcium ion stimulus.
Identifier: GO:0071277
Synonyms: cellular response to Ca2+ ion
Parent terms: is a response to calcium ion; is a cellular response to metal ion
Aspect: biological process
Evidence codes: IGI genetic interaction

Genes annotated directly (1):
- Camta (Calmodulin-binding transcription activator): involved in, IGI with Cam PMID:17110341
